microRNA set: proline transport (GO:0015824)
Species: Homo sapiens
Database: miEAA, GO Annotations indirect mature

microRNAs (399):
hsa-miR-4734, hsa-miR-320d, hsa-miR-7160-5p, hsa-miR-24-1-5p, hsa-miR-5700, hsa-miR-570-5p, hsa-miR-3199, hsa-miR-184, hsa-miR-4701-5p, hsa-miR-6836-3p, hsa-miR-338-3p, hsa-miR-329-3p, hsa-miR-320c, hsa-miR-7-5p, hsa-miR-6512-3p, hsa-miR-5196-5p, hsa-miR-6734-5p, hsa-miR-1908-5p, hsa-miR-3136-3p, hsa-miR-8059, hsa-miR-3145-3p, hsa-miR-4306, hsa-miR-4481, hsa-miR-3154, hsa-miR-8064,
hsa-miR-6825-5p, hsa-miR-132-3p, hsa-miR-3202, hsa-miR-6851-5p, hsa-miR-3689b-3p, hsa-miR-3689c, hsa-miR-6857-3p, hsa-miR-6834-5p, hsa-miR-223-3p, hsa-miR-4765, hsa-miR-665, hsa-miR-3912-5p, hsa-miR-181a-5p, hsa-miR-192-5p, hsa-miR-4796-3p, hsa-miR-2115-3p, hsa-miR-708-5p, hsa-miR-4704-3p, hsa-miR-128-3p, hsa-miR-7702, hsa-miR-132-5p, hsa-miR-23a-3p, hsa-miR-181d-5p, hsa-miR-6129, hsa-miR-1264,
hsa-miR-455-3p, hsa-miR-604, hsa-miR-6133, hsa-miR-6127, hsa-miR-4779, hsa-miR-1236-5p, hsa-miR-493-3p, hsa-miR-30c-5p, hsa-miR-586, hsa-miR-491-5p, hsa-miR-140-3p, hsa-miR-3929, hsa-miR-8085, hsa-miR-4264, hsa-miR-19b-3p, hsa-miR-3911, hsa-miR-216a-3p, hsa-miR-9500, hsa-miR-28-5p, hsa-miR-4706, hsa-miR-6762-3p, hsa-miR-4789-5p, hsa-miR-4475, hsa-miR-3126-5p, hsa-miR-6877-5p,
hsa-miR-101-3p, hsa-miR-4260, hsa-miR-6786-3p, hsa-miR-5189-5p, hsa-miR-7155-3p, hsa-miR-193a-3p, hsa-miR-1288-3p, hsa-miR-3179, hsa-miR-3148, hsa-miR-6515-5p, hsa-miR-6773-5p, hsa-miR-212-3p, hsa-miR-3681-3p, hsa-miR-4739, hsa-miR-6882-3p, hsa-miR-383-3p, hsa-miR-130b-3p, hsa-miR-3941, hsa-miR-1539, hsa-miR-650, hsa-miR-203b-3p, hsa-miR-1269a, hsa-miR-130a-3p, hsa-miR-3173-3p, hsa-miR-6870-5p,
hsa-miR-3689d, hsa-miR-1825, hsa-miR-658, hsa-miR-615-3p, hsa-miR-6777-5p, hsa-miR-6820-5p, hsa-miR-5000-3p, hsa-miR-4776-5p, hsa-miR-3180, hsa-miR-6797-5p, hsa-miR-27a-3p, hsa-miR-1255b-5p, hsa-miR-296-3p, hsa-miR-663a, hsa-miR-4476, hsa-miR-320a-3p, hsa-miR-7158-3p, hsa-miR-6829-5p, hsa-miR-6794-5p, hsa-miR-513a-5p, hsa-miR-4516, hsa-miR-3934-3p, hsa-miR-4711-5p, hsa-miR-7847-3p, hsa-miR-205-3p,
hsa-miR-4433a-5p, hsa-miR-8485, hsa-miR-3196, hsa-miR-296-5p, hsa-let-7e-5p, hsa-miR-6891-3p, hsa-miR-3613-3p, hsa-miR-7151-5p, hsa-miR-4745-5p, hsa-miR-5584-5p, hsa-miR-485-5p, hsa-miR-3612, hsa-miR-381-3p, hsa-miR-3187-3p, hsa-miR-1284, hsa-miR-5186, hsa-miR-6731-5p, hsa-miR-532-3p, hsa-miR-1255a, hsa-miR-185-3p, hsa-miR-24-2-5p, hsa-miR-1321, hsa-miR-4709-5p, hsa-miR-6754-5p, hsa-miR-1260b,
hsa-miR-3133, hsa-miR-335-5p, hsa-miR-6165, hsa-miR-6728-5p, hsa-miR-7977, hsa-miR-5008-5p, hsa-miR-1285-3p, hsa-miR-412-3p, hsa-miR-4725-3p, hsa-let-7b-5p, hsa-miR-7151-3p, hsa-miR-10a-5p, hsa-miR-1292-5p, hsa-miR-4756-5p, hsa-miR-4668-5p, hsa-miR-5197-3p, hsa-miR-4510, hsa-miR-6781-5p, hsa-miR-181c-5p, hsa-miR-3139, hsa-miR-6844, hsa-miR-4723-5p, hsa-miR-3161, hsa-miR-4644, hsa-miR-548ai,
hsa-miR-4434, hsa-miR-4436a, hsa-miR-3664-3p, hsa-miR-149-3p, hsa-miR-4747-5p, hsa-miR-30b-5p, hsa-miR-6780a-5p, hsa-miR-6816-5p, hsa-miR-4716-3p, hsa-miR-199a-5p, hsa-miR-6860, hsa-miR-765, hsa-miR-588, hsa-miR-4722-5p, hsa-miR-6853-5p, hsa-miR-6799-5p, hsa-miR-4697-5p, hsa-miR-340-5p, hsa-miR-6499-3p, hsa-miR-647, hsa-miR-7974, hsa-miR-4642, hsa-miR-219b-5p, hsa-miR-92b-5p, hsa-miR-194-3p,
hsa-miR-30e-5p, hsa-miR-4650-5p, hsa-miR-4443, hsa-miR-574-5p, hsa-miR-3155a, hsa-miR-6846-3p, hsa-miR-4515, hsa-miR-3192-5p, hsa-miR-761, hsa-miR-670-3p, hsa-miR-6889-5p, hsa-miR-3187-5p, hsa-miR-6856-5p, hsa-miR-19a-3p, hsa-miR-195-5p, hsa-miR-4801, hsa-miR-6829-3p, hsa-miR-487b-5p, hsa-miR-142-5p, hsa-miR-6721-5p, hsa-miR-5693, hsa-miR-4663, hsa-miR-6724-5p, hsa-miR-4302, hsa-miR-186-5p,
hsa-miR-1226-5p, hsa-miR-3074-5p, hsa-miR-4531, hsa-miR-148a-3p, hsa-miR-548ba, hsa-miR-6878-3p, hsa-miR-4643, hsa-miR-26a-5p, hsa-miR-7851-3p, hsa-miR-4740-5p, hsa-miR-6873-5p, hsa-miR-487a-5p, hsa-miR-4728-5p, hsa-miR-1237-5p, hsa-miR-29b-2-5p, hsa-miR-4704-5p, hsa-miR-3180-3p, hsa-miR-181b-5p, hsa-miR-551b-5p, hsa-miR-7114-5p, hsa-miR-320b, hsa-miR-124-3p, hsa-miR-33a-5p, hsa-miR-4781-5p, hsa-miR-4441,
hsa-miR-152-3p, hsa-miR-873-5p, hsa-miR-4786-5p, hsa-miR-7515, hsa-miR-4429, hsa-miR-626, hsa-miR-6883-5p, hsa-miR-6891-5p, hsa-miR-193b-3p, hsa-miR-4646-3p, hsa-miR-15b-5p, hsa-miR-15a-5p, hsa-miR-769-5p, hsa-miR-6793-3p, hsa-miR-4267, hsa-miR-6890-3p, hsa-miR-6857-5p, hsa-miR-6755-5p, hsa-miR-598-3p, hsa-miR-3666, hsa-miR-6876-5p, hsa-miR-484, hsa-miR-5187-5p, hsa-miR-5195-5p, hsa-miR-196b-5p,
hsa-miR-16-5p, hsa-miR-30a-5p, hsa-miR-6787-5p, hsa-miR-6821-5p, hsa-miR-548ag, hsa-miR-6884-5p, hsa-miR-8068, hsa-miR-6780b-5p, hsa-miR-3189-3p, hsa-miR-4271, hsa-miR-4295, hsa-miR-122-5p, hsa-miR-4530, hsa-miR-548c-3p, hsa-miR-4450, hsa-miR-4700-3p, hsa-miR-504-3p, hsa-miR-4286, hsa-miR-6757-5p, hsa-miR-542-3p, hsa-miR-6720-5p, hsa-miR-4435, hsa-miR-7854-3p, hsa-miR-33b-5p, hsa-miR-362-3p,
hsa-miR-548p, hsa-miR-3619-3p, hsa-miR-4690-5p, hsa-miR-4800-5p, hsa-miR-3619-5p, hsa-miR-548at-5p, hsa-miR-5698, hsa-miR-6130, hsa-miR-7111-5p, hsa-miR-6854-5p, hsa-miR-4797-5p, hsa-miR-627-3p, hsa-miR-3180-5p, hsa-miR-4755-3p, hsa-miR-612, hsa-miR-449b-3p, hsa-miR-3661, hsa-miR-3135a, hsa-miR-6823-5p, hsa-miR-1295a, hsa-miR-4699-3p, hsa-miR-4471, hsa-miR-603, hsa-miR-18a-3p, hsa-miR-2355-3p,
hsa-miR-92a-3p, hsa-miR-1228-3p, hsa-miR-3065-3p, hsa-miR-448, hsa-miR-4285, hsa-miR-3689a-3p, hsa-miR-6785-5p, hsa-miR-4691-3p, hsa-miR-6744-3p, hsa-miR-4697-3p, hsa-miR-6778-3p, hsa-miR-1273h-5p, hsa-miR-671-5p, hsa-miR-513b-3p, hsa-miR-8052, hsa-miR-1296-3p, hsa-miR-619-5p, hsa-miR-4478, hsa-miR-1227-5p, hsa-miR-30d-5p, hsa-miR-3611, hsa-miR-23b-3p, hsa-miR-5590-3p, hsa-miR-6813-5p, hsa-miR-1269b,
hsa-miR-126-3p, hsa-miR-22-3p, hsa-miR-3937, hsa-miR-4731-3p, hsa-miR-1224-3p, hsa-miR-8081, hsa-miR-4682, hsa-miR-4311, hsa-miR-6085, hsa-miR-6779-5p, hsa-miR-6791-3p, hsa-miR-30b-3p, hsa-miR-599, hsa-miR-301b-3p, hsa-miR-4488, hsa-miR-548s, hsa-miR-7160-3p, hsa-miR-6509-3p, hsa-miR-148b-3p, hsa-miR-6758-5p, hsa-miR-6875-5p, hsa-miR-7106-5p, hsa-miR-4749-5p, hsa-miR-26b-5p, hsa-miR-215-5p,
hsa-miR-181a-2-3p, hsa-miR-631, hsa-miR-4757-5p, hsa-miR-625-5p, hsa-miR-185-5p, hsa-miR-454-3p, hsa-miR-199b-5p, hsa-miR-6760-5p, hsa-miR-214-3p, hsa-miR-6828-5p, hsa-miR-3138, hsa-miR-1245b-3p, hsa-miR-6072, hsa-miR-1260a, hsa-miR-4474-3p, hsa-miR-9-3p, hsa-miR-4270, hsa-miR-301a-3p, hsa-miR-6506-5p, hsa-miR-3155b, hsa-miR-1249-5p, hsa-miR-27b-3p, hsa-miR-300, hsa-miR-5703
